# muscular dystrophy-dystroglycanopathy type B6

Organism: Homo sapiens
Source: Alliance of Genome Resources disease annotations
Evidence codes: IAGP association of genotype and phenotype; IEA electronic annotation

A congenital muscular dystrophy characterized by autosomal recessive inheritance of muscular dystrophy with mental retardation and structural brain abnormalities that has material basis in homozygous or compound heterozygous mutation in the LARGE gene on chromosome 22q12.

Associated genes (1):
- LARGE1 (LARGE xylosyl- and glucuronyltransferase 1): implicated, IAGP PMID:12966029; IAGP | implicated via orthology, IEA based on Large1 (Mmu)

Identifier: DOID:0110637
Synonyms: congenital muscular dystrophy-dystroglycanopathy with impaired intellectual development, type B6; congenital muscular dystrophy-dystroglycanopathy with mental retardation, type B6; congenital muscular dystrophy, LARGE-related; congenital muscular dystrophy, type 1D; MDC1D; MDDGB6
Parent terms: is a autosomal recessive disease; is a muscular dystrophy-dystroglycanopathy type B; is a intellectual disability
